Organism: Homo sapiens
Source: Harmonizome dataset WikiPathways Pathways 2024
Set type: pathway
Association: protein-pathway associations from curated pathways
Measurement: association by literature curation

Genes (49):
- AKT1 (AKT serine/threonine kinase 1)
- BCL2L1 (BCL2 like 1)
- BIRC3 (baculoviral IAP repeat containing 3)
- BIRC5 (baculoviral IAP repeat containing 5)
- BRCA1 (BRCA1 DNA repair associated)
- CASP3 (caspase 3)
- CASP7 (caspase 7)
- CASP9 (caspase 9)
- CCND1 (cyclin D1)
- CD44 (CD44 molecule (IN blood group))
- CDKN1A (cyclin dependent kinase inhibitor 1A)
- COL4A2 (collagen type IV alpha 2 chain)
- CTTN (cortactin)
- CXCL8 (C-X-C motif chemokine ligand 8)
- CXCR1 (C-X-C motif chemokine receptor 1)
- E2F2 (E2F transcription factor 2)
- FASLG (Fas ligand)
- FRZB (frizzled related protein)
- GRB2 (growth factor receptor bound protein 2)
- HIF1A (hypoxia inducible factor 1 subunit alpha)
- HNF1A (HNF1 homeobox A)
- IL6 (interleukin 6)
- IL6R (interleukin 6 receptor)
- JAK1 (Janus kinase 1)
- JUN (Jun proto-oncogene, AP-1 transcription factor subunit)
- LEF1 (lymphoid enhancer binding factor 1)
- MAPK14 (mitogen-activated protein kinase 14)
- MAPK3 (mitogen-activated protein kinase 3)
- MAPK8 (mitogen-activated protein kinase 8)
- MMP1 (matrix metallopeptidase 1)
- MYC (MYC proto-oncogene, bHLH transcription factor)
- MYOF (myoferlin)
- NFKB1 (nuclear factor kappa B subunit 1)
- NOS2 (nitric oxide synthase 2)
- PODXL (podocalyxin like)
- PTGS2 (prostaglandin-endoperoxide synthase 2)
- PTPN11 (protein tyrosine phosphatase non-receptor type 11)
- RAC1 (Rac family small GTPase 1)
- RRM2 (ribonucleotide reductase regulatory subunit M2)
- SMAD3 (SMAD family member 3)
- SMAD4 (SMAD family member 4)
- SOS1 (SOS Ras/Rac guanine nucleotide exchange factor 1)
- STAT3 (signal transducer and activator of transcription 3)
- TGFB1 (transforming growth factor beta 1)
- TGFBR1 (transforming growth factor beta receptor 1)
- TP53 (tumor protein p53)
- UCHL1 (ubiquitin C-terminal hydrolase L1)
- VAV2 (vav guanine nucleotide exchange factor 2)
- VEGFA (vascular endothelial growth factor A)

Set: Hepatitis C and hepatocellular carcinoma
Link: https://www.wikipathways.org/pathways/WP3646.html
